Compound: BMS-2
Species: Homo sapiens
Database: Probes & Drugs

Targets (7):
- FLT3 (fms related receptor tyrosine kinase 3): biochemical pActivity 8.4
- RIPK3 (receptor interacting serine/threonine kinase 3): biochemical pActivity 6.75
- KIT (KIT proto-oncogene, receptor tyrosine kinase): biochemical pActivity 6.21
- RIPK1 (receptor interacting serine/threonine kinase 1): biochemical pActivity 5.82
- LCK (LCK proto-oncogene, Src family tyrosine kinase): biochemical pActivity 6.54
- MET (MET proto-oncogene, receptor tyrosine kinase): biochemical pActivity 8.74
- KDR (kinase insert domain receptor): biochemical pActivity 8.37
